Set: inositol phosphate catabolic process (GO:0071545)
Species: Caenorhabditis elegans
Database: WormEnrichr library GO Biological Process AutoRIF Predicted zscore
Set type: genes predicted for the term from their co-expression with genes already linked to it

Genes (200):
abts-3 ace-2 acs-17 acy-1 acy-3 aex-3 akap-1 apl-1 atgp-1 B0198.3 bam-2 bar-1 bug-1 C11E4.6 C14A4.12 C34F6.10 camt-1 catp-1 cca-1 ccch-1 cdh-1 ceh-18 cfi-1 che-3 clip-1
cpna-1 cpna-2 crim-1 csnk-1 deb-1 dep-1 dlk-1 dnbp-1 dyc-1 dys-1 egl-10 egl-15 egl-19 egl-30 egl-44 egl-8 emb-9 ephx-1 eps-8 exc-5 exc-7 F10G8.8 F13D2.1 F21C10.7 F26F12.3
F28C1.3 F32B5.7 F39C12.1 F42C5.9 F43B10.1 F46G10.2 F49E2.5 F54D1.6 F55H12.3 feh-1 fln-2 fmil-1 frm-1 frm-3 frm-7 gbb-1 gcy-28 gei-1 gfrl-1 gid-2 gon-2 gpcp-1 hda-4 hif-1 hir-1
hlh-30 ifo-1 inx-1 ist-1 itx-1 jac-1 jph-1 K02A6.3 K05F1.6 K09F5.6 kcc-2 ketn-1 kin-1 kin-2 kin-29 kin-36 klp-4 lec-3 let-23 lev-10 lfi-1 lim-9 lin-14 lin-59 M02E1.1
M04C3.1 mca-2 mef-2 mgl-2 mig-39 mlk-1 mpz-1 mrp-1 myo-2 ncr-1 ncx-2 nep-2 nep-21 nep-26 nhr-1 nhr-14 nhr-3 nhr-88 nhr-97 nhx-4 nlg-1 nrx-1 pac-1 par-1 pat-12
pat-2 pde-4 pef-1 pes-7 pitp-1 pkc-1 plc-1 plx-2 pqn-18 ptp-1 ptp-3 rbc-1 rga-5 rgs-6 rhgf-3 rig-3 rig-6 rpm-1 rskn-2 saeg-1 sem-4 shn-1 slo-1 sma-10 sma-9
soc-2 sorb-1 spv-1 sup-37 svh-2 T13H5.1 T23F2.2 T28D6.4 tag-278 tat-2 tax-6 tmem-24 tom-1 tpa-1 tps-1 tub-2 uig-1 unc-10 unc-103 unc-13 unc-14 unc-16 unc-2 unc-36 unc-43
unc-44 unc-49 unc-53 unc-68 unc-70 unc-73 unc-80 unc-82 unc-83 unc-89 unc-9 unc-96 vab-10 vhp-1 W05F2.4 W06H8.6 wdfy-3 wdr-62 Y43F8C.3 Y54G2A.26 Y64G10A.7 ZC190.4 zfh-2 zfp-1 zoo-1
